HCC1833_LUNG
Homo sapiens, Harmonizome dataset CCLE Cell Line Proteomics

Lung Adenocarcinoma cell line (Cancer Cell Line Encyclopedia)

Link: https://depmap.org/portal/cell_line/HCC1833_LUNG
Set type: cell line
Association: gene-cell line associations by differential expression of genes across cell lines
Measurement: protein expression by mass spectrometry

Genes (392):
IDUA, MSL3, MTUS1, C4A, USP34, SERPINE1, TMEM205, ATP6V1D, TAB3, MYCBP2, TPM4, EPS8L3, UNC45A, EFEMP1, ATP11C, UAP1, KLHDC4, COG1, PIP4K2B, TMEM14C, ATL2, USP3, CFAP36, RPS6KA1, EPHB2,
ARHGAP21, ELF1, APBB1IP, COMMD2, CGAS, TNFRSF10D, MYO1C, SEM1, EXOC6, PDLIM7, SHANK2, SYNPO, HSPBP1, TMUB2, NEMF, MTIF3, ACAT2, AKAP11, MAP7D3, CRYBG3, ANAPC4, UPF3A, SH3BGRL, C2CD3, GTF2H2,
CGNL1, GNAI3, SYNC, DNAH3, PDXK, PYROXD1, MYH9, EGLN1, MTPAP, TPMT, AASS, COL8A1, DYNC1I1, EML3, MZB1, WLS, EIF2B2, INTS12, POLR1E, MMS22L, KIF11, ATG4C, ZMYND11, PRPF40A, CDC16,
GRAMD2B, APH1A, PSMD8, ZNF217, PNPT1, DBN1, HTT, HDDC2, SEC11A, ABCB7, FHOD1, MED16, DLG1, WDR91, RPL37A, ABT1, RASSF8, PRELID1, PRPF3, CUL3, DENND4C, FAU, DNASE1L1, LAGE3, TRAPPC1,
PTPN12, PRAG1, HYAL1, HLA-DMB, AAAS, KRT5, PALM2AKAP2, TUBA3C, MGAT2, COL7A1, TRAF7, RPS23, CNOT10, EXOC6B, SRSF2, INTS11, CASP6, RPL35, PRDX2, ZNF608, APEH, MED22, LAS1L, NTHL1, PXK,
RRP36, ARHGAP5, RBM27, GNE, ERICH5, ATG12, ANAPC5, DERL1, KIF18A, ABHD17B, HEATR3, SMG1, ADGRL2, APPL1, UBTD2, ATP5F1B, GXYLT1, KCTD20, CDC26, PRAF2, EDF1, ITGA2B, NUDT5, AP5Z1, IARS1,
MAN2B2, MLLT11, WDTC1, MRPS9, H1-5, NCOA6, RBMS2, NOC3L, PPP2R2B, GTF2IRD1, GPATCH1, NOTCH2, MTHFSD, ALG5, ABCE1, DCAF8L2, GPAA1, ZNF655, KNTC1, PACS1, ATM, EIF3E, SPTBN4, GNL1, MACROH2A1,
WDR87, GAPDH, UBE2Q1, JUP, YKT6, ELP4, SMYD5, ITIH4, ANKZF1, CLASP2, LYRM4, ALCAM, PRPF39, ATP11B, CLN6, DDX19A, HNRNPA2B1, ELP2, PUS1, NAA40, VIPAS39, TBCE, NCKAP1, SPTBN1, SYNM,
ARL3, MKLN1, FLNB, RPS27A, LIPE, TOP2B, MRPS31, WDR1, ARID4A, AAK1, NOP2, YIPF5, PRKACB, PFKFB4, NANP, EIF3H, PSEN1, COX20, ATG101, PDPK1, DDI2, NRAS, APP, ISG20L2, CCDC175,
SETD3, IDH3A, DLD, KANSL2, SLC49A4, NGDN, PHF20, RHOD, ATP9B, DHX33, NCAPG, ITGB3, CCDC22, HNRNPH3, CCL13, PUS7, SAFB, RBM10, NPM1, TNFRSF21, SNX8, DDX12P, DCPH1, ASAH1, SLC16A3,
TTC27, TOR1AIP2, PNPLA6, TRAPPC5, CWF19L1, HLA-DRB3, AIRIM, NPEPPS, FAM110A, VPS33A, CDC42BPB, KIF3B, TSLIG3C, MPHOSPH10, CIAO3, ARFGAP3, GLUL, GAPDHS, MCM2, ARHGEF7, ANXA11, RUSC1, SAAL1, THY1, FBN2,
RPL8, SPAG1, CSTB, NFIB, ASNSD1, ABR, UGT1A10, ARHGAP18, ITIH2, LBR, CNDP2, TROAP, PIBF1, DOCK1, MON2, PRDX3, SLF2, PIN1, NIBAN2, SMAD3, C12orf57, MRTFB, SCRN2, PRKAA1, COX6C,
TXLNG, ELOC, RAP1GDS1, PHRF1, GRB10, AGPS, MVD, SLC27A1, FRMD8, ARPC4, CCDC124, FYB1, RAB11A, AASDHPPT, MIA3, HOMER3, ILKAP, MYH7B, ALDOA, DRG2, TOMM34, RPL31, MANF, TBC1D10A, CNPY3,
HSD17B10, LTAP1, IGF2BP3, NEK7, RRS1, VKORC1, DDX20, PHB1, ST13, BYSL, MTDH, POLR1B, UBA6, BECN1, MICU1, PPWD1, YLPM1, RAB12, FRMD4A, FADS3, VARS1, ZFHX4, GNL2, HPRT1, RHOA,
CAPZA1, NR2C1, RPL14, PPP2R5C, AAGAB, BUD13, CUL5, DECR1, SSBP1, MACF1, MYL3, THRAP3, MYO19, LSM14A, ACBD7, MEPCE, SLC25A3, INTS3, EIF2B5, BCL11B, HNRNPM, MMAA, TFAP2A, KLC4, COLEC12,
MAT2A, CRYBG2, DHFR, MTCO2P12, DHRS7B, SMC5, NCSTN, SLC2A3, SMG6, MPC2, WIPI2, UBE2V2, FASTKD2, BAIAP2L1, CEP131, OSGEPL1, IGBP1
